# Generalized arterial calcification of infancy

Organism: Homo sapiens
Source: Orphanet rare diseases and associated genes

A rare genetic vascular disease characterized by early onset (between in utero to infancy) of extensive calcification and stenosis of the large and medium sized arteries. Presentation is typically with respiratory distress, congestive heart failure and systemic hypertension.

Associated genes (2):
- ABCC6 (ATP binding cassette subfamily C member 6): disease-causing germline mutation(s), PMID:25392903 PMID:22209248
- ENPP1 (ectonucleotide pyrophosphatase/phosphodiesterase 1): disease-causing germline mutation(s) (loss of function), PMID:25392903

Identifier: ORPHA:51608
Parent terms: is a Rare genetic vascular disease
